# ZNF620 (zinc finger protein 620)

Organism: Homo sapiens
Source: ChEA3 tissue library, other lower GI
Content: genes co-expressed with the factor in samples of this tissue

Co-expressed genes (300):
ZNF283, RP11-358L22.2, C5AR2, BTBD7P1, RBFOX3, DHFR2, GMEB1, RP11-345J4.5, METTL2B, PDE6B, KRT8P15, RP11-570L14.1, RNPC3, KBTBD12, ZNF556, CD200, CCR4, CCNB3P1, RP11-346I3.2, LIN28A, TRAPPC2, MEMO1, ZNF382, BNIPL, UPF2,
C17orf75, OLA1P2, SLC35E3, AP006285.1, AP006285.2, ABCB5, CXorf38, RP11-111M22.2, AC069542.1, RP11-383F6.1, CHRNB4, CEP104, KCNJ14, AC074019.2, LL0XNC01-221F2.2, PRXL2C, ORC6, DRAXIN, HES2, DUSP28, YIPF4, RP4-569D19.5, DNAAF1, ZNF383, CTB-167G5.6,
ATP1A4, RBM22P2, RP11-429P3.2, GP6, SGO2, ELOCP33, RP11-624J6.2, FRMPD1, RP11-192H23.4, ODAD1, HINT3, AC083899.1, ZIM3, AC110926.4, GFOD2, STMND1, CTC-454I21.3, FAM133B, P2RX5-TAX1BP3, YTHDF2P1, RASEF, BBOF1, CD28, ZNF774, FAM177A1,
FBXO27, ERC2, DNAL1, ZNF724, FLACC1, SYTL1, KIN, CASP14, ATAD3C, RPS11P6, RP11-804M7.1, E2F3P2, ZNF835, CFAP97D1, MTND4LP30, FGF22, RP5-837O21.2, HMGB1P5, DMC1, GDPGP1, ACTL7B, MTO1, MYT1L, CACNG8, TNFRSF13C,
ART3, PRSS29P, AC008132.13, PYDC1, SNX29P2, CTC-518B2.8, CTD-2313J17.3, CYCSP5, PNPT1, RP11-350D23.4, MRPS15P1, MPV17L, LARP1B, RP11-471G13.2, MTCO2P22, FRG1FP, EIF1P7, SCRG1, TTYH1, SPRYD4, CTC-543D15.1, RPS6P20, SNRPGP2, CTAGE9, TMEM266,
RPL32P3, RNF113B, DOCK8-AS1, IFT54, RP11-385J1.3, RP11-458F8.3, SLAMF6, C3orf62, PLEKHG7, ATP6V0A2, GEMIN6, ARHGEF35, OPA3, GNAQP1, CDK11A, TMEM192, RP11-346J10.3, CRLF2, LRRC43, GAPDHP66, DHX9P1, SYCE2, ZNF791, STAG3L3, WHAMM,
REXO1L1P, RSPH3, PCNX2, MPRIPP1, FOSL1P1, KRT8P28, METTL21A, VPS26AP1, AC025335.1, RPL5P4, EFCAB5, ZSCAN5A, FTLP6, CCNG1P1, YTHDC1, GOSR1, RPL5P17, VASH2, PAX2, AC074367.1, ETF1P2, OR7D2, EIF4A2P3, DZANK1, ZBTB8B,
FOXRED1, XPNPEP3, CFAP53, NSRP1, USP8, CR392000.1, NMNAT1, RSPH10B2, PGBD4, DGLUCY, MCPH1, NPFFR1, RPL5P34, GIGYF2, CROCCP1, NEUROD2, TCP10L, FHAD1, PIGL, ZNF554, ZNF302, RP1-34L19.1, EIF5B, NOS2P3, AHI1,
AC019109.1, IGHVII-23-1, PRRG4, ARB2A, UIMC1, MMACHC, TRNAU1AP, ZFP42, RP11-401L13.4, CHST12, UBE2Q2P1, MTRNR2L4, LHFPL4, ZC3H12D, DYDC1, SUN3, DNAI2, SPATA31A7, TAF1D, MAS1, BRICD5, SPAG1, ZBTB3, ZNF665, EXPH5,
SPRED3, CDHR4, TMEM213, PUS1, ST18, ODAPH, POU5F1, GSTA9P, CAPN12, CCL5, ERICH1, ZBTB8A, RSPH10B, HEBP2, ZNF321P, DYNC1I2, WDR76, CABYR, ZNF26, ZBTB25, MTCO1P25, PHACTR4, FAM187A, ANKRD16, CYP3A43,
AK9, IHO1, CWC25, DNAI7, GPAA1P2, MT-ND3, AC069154.4, DEPDC4, CNTNAP3, BNIP3P28, CNPY1, SMYD4, ZNF273, RYR3, TIPIN, FUT1, SCAND2P, RPL12P35, MAGI1, RP11-444E17.6, LRTOMT, C19orf18, NANOGNB, TRIM72, TRIM16L,
GCC1, RHEX, TUBGCP2, TMEM130, ZRSR2, ANKUB1, C6orf141, DNM1P46, RP11-307A17.2, POLN, GVQW1, DSG3, NRDE2, FBXL20, ARHGAP8, POLR1C, CFAP96, SERPINB10, HSPA4L, PCBD2, DTD2, HSD17B3, CYP1A2, FAM221A, AC004953.1
